Organism: Mus musculus
Source: Gene Ontology annotations
Aspect: biological process
Further genes annotated only to more specific terms: 414
Evidence codes: IBA biological aspect of ancestor; IEA electronic annotation; IGI genetic interaction; IMP mutant phenotype; ISO sequence orthology; ISS sequence or structural similarity

Genes annotated directly (26):
- Isl1 (ISL1 transcription factor, LIM/homeodomain): involved in, IEA
- Dynlt1b (dynein light chain Tctex-type 1B): involved in, ISO
- Mgarp (mitochondria localized glutamic acid rich protein): involved in, IMP PMID:24323429
- Isl2 (insulin related protein 2 (islet 2)): involved in, IEA
- Mark2 (MAP/microtubule affinity regulating kinase 2): involved in, ISO
- Ank3 (ankyrin 3, epithelial): involved in, ISO
- Borcs7 (BLOC-1 related complex subunit 7): acts upstream of or within, IMP PMID:30067980
- Borcs5 (BLOC-1 related complex subunit 5): acts upstream of or within, IMP PMID:38600167
- Mapk8ip3 (mitogen-activated protein kinase 8 interacting protein 3): involved in, IMP PMID:23576431; IMP PMID:25944905; ISO
- L1cam (L1 cell adhesion molecule): involved in, IEA; ISO
- Grm7 (glutamate receptor, metabotropic 7): involved in, ISS; IEA; ISO
- Nefh (neurofilament, heavy polypeptide): involved in, IMP PMID:9763431; IBA; IEA; ISO
- Bex1 (brain expressed X-linked 1): acts upstream of or within, IGI with Mag PMID:20731761
- Map7d2 (MAP7 domain containing 2): involved in, ISO; IEA
- Tspan2 (tetraspanin 2): acts upstream of or within, IGI with Plp1 PMID:24038504
- Svbp (small vasohibin binding protein): involved in, IMP PMID:31324789; ISS; ISO
- Ddr1 (discoidin domain receptor family, member 1): acts upstream of or within, IMP PMID:10970885
- Camsap2 (calmodulin regulated spectrin-associated protein family, member 2): involved in, ISS; ISO; IEA
- Trim32 (tripartite motif-containing 32): acts upstream of or within, IMP (occurs in L4 ventral root) PMID:19155210
- Pmp22 (peripheral myelin protein 22): acts upstream of or within, IMP PMID:20071523
- Zpr1 (ZPR1 zinc finger): involved in, IMP PMID:15767679; IMP PMID:16648254; IMP PMID:22422766; IEA; 1 more
- Plp1 (proteolipid protein (myelin) 1): acts upstream of or within, IGI with Tspan2 PMID:24038504 | involved in, IBA
- Vash2 (vasohibin 2): involved in, ISS; IEA; ISO
- Ap5z1 (adaptor-related protein complex 5, zeta 1 subunit): acts upstream of or within, IMP PMID:30930081
- Epb41l3 (erythrocyte membrane protein band 4.1 like 3): involved in, IMP PMID:21632923
- Tbc1d24 (TBC1 domain family, member 24): acts upstream of or within, IMP (occurs in hippocampal neuron) PMID:30335140; IMP (occurs in cerebral cortex neuron) PMID:30335140

Genes annotated directly: involved in, IBA (17):
- Atoh1 (atonal bHLH transcription factor 1)
- Atoh7 (atonal bHLH transcription factor 7)
- Bhlha15 (basic helix-loop-helix family, member a15)
- Bhlhe22 (basic helix-loop-helix family, member e22)
- Bhlhe23 (basic helix-loop-helix family, member e23)
- Gpm6b (glycoprotein m6b)
- Neurod1 (neurogenic differentiation 1)
- Neurod2 (neurogenic differentiation 2)
- Neurod4 (neurogenic differentiation 4)
- Neurod6 (neurogenic differentiation 6)
- Neurog1 (neurogenin 1)
- Neurog2 (neurogenin 2)
- Neurog3 (neurogenin 3)
- Olig1 (oligodendrocyte transcription factor 1)
- Olig2 (oligodendrocyte transcription factor 2)
- Olig3 (oligodendrocyte transcription factor 3)
- Slc25a46 (solute carrier family 25, member 46)

GO term: axon development
The progression of an axon over time. Covers axonogenesis (de novo generation of an axon) and axon regeneration (regrowth), as well as processes pertaining to the progression of the axon over time (fasciculation and defasciculation).
Identifier: GO:0061564
Parent terms: is a neuron projection development
Child terms with annotated genes: axonogenesis (399); axonal fasciculation (27); axon regeneration (28)
